Transcription factor: TP53 (tumor protein p53) (part 3 of 6)
Species: Homo sapiens
Database: UniBind robust binding sites
Method: ChIP-seq peaks with a well-placed motif match, within 1000 bases of a transcription start site; from most of the collection's experiments

Genes with a site, most supported first, continued:
PUF60, ENSG00000287222, GRINA, ARHGAP39, AF235103.3, ZNF250, KANK1, SMARCA2, ERMP1, KDM4C, ENSG00000230365, TTC39B, SAXO1, RPS6, FOCAD, FOCAD-AS1, KLHL9, NDUFB6, VCP, FANCG, ZBTB5, TOMM5, ENSG00000256966, ENSG00000180071, ENSG00000204860,
FRG1HP, ABHD17B, NMRK1, VPS13A, VPS13A-AS1, CEP78, ENSG00000289440, PSAT1, TUT7, GAS1, NXNL2, ENSG00000289123, NINJ1, MIR6081, PTCH1, TDRD7, AL512590.3, NANS, TRIM14, AL359710.1, MSANTD3, ZNF189, MRPL50, ABCA1, AL359182.1,
ENSG00000289987, ZFP37, FKBP15, SLC31A1, TNFSF15, PSMD5, AL513122.2, TTLL11, PDCL, DENND1A, NEK6, PSMB7, PBX3, ANGPTL2, NIBAN2, ENG, SLC25A25, ENSG00000234771, PTGES2, PTGES2-DT, URM1, DYNC2I2, NUP188, DOLK, CRAT,
LOC124900275, C9orf78, USP20, ASS1, UCK1, MRPS2, PIERCE1, UBAC1, SNHG7, TMEM141, ENSG00000272896, NELFB, ZMYND19, EHMT1, ARRDC1-AS1, ENSG00000290588, XG, ENSG00000228459, ENSG00000288817, CLTRN, ZRSR2, SYAP1, SAT1, SAT1-DT, LOC127933115,
POLA1, PPP4R3C, TAB3, DDX3X, KDM6A, TIMP1, SLC35A2, WDR45, PHF8, MAGED2, JPX, ENSG00000274430, ENSG00000276784, ENSG00000223650, CHM, MORC4, COL4A5, COL4A6, XIAP, AIFM1, AL139234.1, MBNL3, GPC4, RTL8A, LOC645188,
EOLA1, ENSG00000241489, IDH3G, SSR4, LAGE3, F8, H2AB1, F8A1, IL9R, MTND2P28, MTND1P23, LINC01409, ENSG00000291215, KLHL17, AL645608.8, DVL1, MRPL20, NADK, AL139246.1, TNFRSF14, MEGF6, RNF207, ENSG00000226944, ICMT-DT, AL031848.2,
ENSG00000289914, SPSB1, UBE4B, PGD, AGTRAP, MFN2, AL096840.2, MIIP, VPS13D, PRDM2, CTRC, FBLIM1, ENSG00000224321, SPEN, SPEN-AS1, FBXO42, ENSG00000285853, ENSG00000290851, IFFO2, AL137127.1, MRTO4, EMC1, ENSG00000240490, PINK1, MIR6084,
NBPF3, ENSG00000231978, ID3, SRSF10, STPG1, NIPAL3, RUNX3, ENSG00000284657, TMEM50A, MTFR1L, AL020996.1, STMN1, MIR3917, PDIK1L, CEP85, KDF1, FAM76A, AL020997.5, PTAFR, PHACTR4, RCC1, SNHG3, ENSG00000229388, YTHDF2, ENSG00000289291,
SRSF4, PTPRU, KHDRBS1, TMEM39B, AL445248.1, KPNA6, CCDC28B, ENSG00000290045, GJB3, ZMYM6, ENSG00000271741, SFPQ, AIRIM, CDCA8, MANEAL, UTP11, NDUFS5, MYCL, CAP1, SMAP2, ZFP69B-DT, NFYC, HIVEP3, P3H1, C1orf50,
ENSG00000283580, CFAP144, AL139289.3, ST3GAL3, ENSG00000236200, ATP6V0B, ENSG00000285649, LOC107984948, SLC6A9, UROD, HECTD3, NASP, ENSG00000289407, CMPK1, FOXD2, ENSG00000290466, ENSG00000290102, RNF11, OSBPL9, AL445685.1, ENSG00000285839, KTI12, CC2D1B, AL513218.2, MAGOH,
MAGOH-DT, GLIS1, YIPF1, TCEANC2, TMEM59, MIR4781, DHCR24, OMA1, AL035411.3, TACSTD2, MYSM1, AL136985.2, LINC02777, HSD52, MIR6068, ALG6, PGM1, CACHD1, DNAJC6, MIER1, PTGER3, ENSG00000235079, RABGGTB, SNORD45C, MSH4,
ZZZ3, FUBP1, ADGRL2, ENSG00000233008, PRKACB, SAMD13, MCOLN2, AC092807.2, LOC100421468, LOC100421465, KYAT3, RBMXL1, LRRC8B, EPHX4, EVI5, MIR760, ABCD3, AC118469.2, ALG14, RWDD3, RWDD3-DT, AC104506.1, S1PR1, PRMT6, VAV3,
AL359258.2, ENSG00000227832, HENMT1, AL160171.1, STXBP3, TAF13, CYB561D1, GSTM3, RBM15, RBM15-AS1, MOV10, RHOC, LINC01356, ENSG00000224167, ENSG00000226419, DCLRE1B, AP4B1, HIPK1, HIPK1-AS1, DENND2C, CSDE1, VANGL1, SLC22A15, CD58, IGSF3,
TRIM45, TENT5C, TENT5C-DT, ZNF697, RNVU1-4, RNVU1-15, ENSG00000233586, AC246785.3, RNVU1-14, AC245014.3, NBPF20, PDZK1, HJV, RNVU1-8, BCL9, LOC124904411, RPRD2, FALEC, ENSG00000203804, ENSA, LOC112268239, MINDY1, MLLT11, GABPB2, VPS72,
ZNF687, ZNF687-AS1, AL391069.1, POGZ, FLG2, LCE1C, ENSG00000238279, S100A4, S100A14, S100A1, S100A13, CHTOP, ENSG00000271853, AL162258.2, AL358472.4, JTB, JTB-DT, TPM3, ATP8B2, IL6R, TDRD10, SHE, SHC1, ENSG00000289103, EFNA4,
EFNA4-EFNA3, EFNA1, MUC1, SCAMP3, CLK2, RUSC1, RUSC1-AS1, AL353807.2, RIT1, ARHGEF2, SLC25A44, TSACC, CCT3, SH2D2A, ARHGEF11, AIM2, IGSF9, LINC01133, DCAF8, DCAF8-DT, PEX19, ENSG00000289141, AL592295.4, AL592295.5, HSPA6,
DUSP12, UAP1, ENSG00000259788, TMCO1, LOC112268276, AL596087.3, FAM78B, FMO9P, POGK, STYXL2, AL031733.2, SFT2D2, GORAB, GORAB-AS1, METTL13, PIGC, PRDX6, RC3H1, RC3H1-DT, RABGAP1L, COP1, ENSG00000236021, BRINP2, ABL2, ENSG00000224620,
QSOX1, KIAA1614-AS1, LINC01686, NPL, NCF2, ENSG00000289099, TSEN15, C1orf21-DT, SWT1, TRMT1L, PTGS2, ENSG00000273129, RGS2, LHX9, ZNF281, CAMSAP2, INAVA, NAV1, RNPEP, ARL8A, ACTG1P25, ENSG00000291234, RABIF, ENSG00000231547, LAX1,
AC244034.2, IL19, IL20, C1orf116, CR2, ENSG00000234219, ENSG00000203709, PLXNA2, MIR205HG, TRAF3IP3, TRAF5, ENSG00000233626, PPP2R5A, LINC02608, ENSG00000237980, FLVCR1, FLVCR1-DT, VASH2, SMYD2, CENPF, KCTD3, LINC00210, TGFB2, ENSG00000232480, AL513314.1,
DISP1, DEGS1, WDR26, CNIH3, CNIH3-AS2, LBR, ENSG00000289962, ENSG00000270598, ACBD3, CDC42BPA, ENSG00000230005, TRIM11, AL139288.1, RNA5SP18, LINC02815, URB2, TAF5L, C1orf198, ENSG00000223393, EGLN1, MAP10, NTPCR, LNCATV, ENSG00000258082, ARID4B,
GGPS1, ZBTB18, ENSG00000289055, ENSG00000272195, ZNF672, ZMYND11, LINC02662, PFKP, ENSG00000289994, ENSG00000229672, AL513303.1, ENSG00000226005, NET1, LOC105376381, GDI2, AL596094.1, ENSG00000238266, LINC00706, ENSG00000285845, AL390294.1, GATA3-AS1, ENSG00000289920, SEC61A2, MIR548AK, CDC123,
NUDT5, PHYH, ENSG00000235410, SUV39H2, ENSG00000272853, MINDY3, HACD1, ARL5B, SKIDA1, MLLT10, ARHGAP21, THNSL1, ABI1, RAB18, RNU6-1067P, SVIL-AS1, LOC105376473, ZNF438, AL359546.1, ENSG00000289412, ITGB1, ITGB1-DT, AL121748.1, CUL2, MIR4683,
ENSG00000287528, ZNF248, ENSG00000236514, ZNF33B, LOC105378268, LINC01518, CSGALNACT2, CSGALNACT2-DT, ENSG00000285712, ZNF485, CAP1P2, DEPP1, WASHC2A, WASHC2EP, ASAH2B, AL589794.2, DKK1, PRKG1-AS1, UBE2D1, FAM13C, ANK3, ATOH7, ENSG00000213025, SRGN, VPS26A,
SUPV3L1, COL13A1, AIFM2, LRRC20, PRF1, SGPL1, ENSG00000289738, ENSG00000279406, PSAP, SPOCK2, ENSG00000288559, PPP3CB, PPP3CB-AS1, USP54, ZSWIM8, COMTD1, RN7SL284P, RPS24, PRXL2A, ANKRD22, IFIT2, ENSG00000224289, IFIT5, HECTD2, HHEX,
SLC35G1, ENSG00000225850, FRAT2, ANKRD2, MARVELD1, ZFYVE27, COX15, CUTC, ENSG00000285932, SCD, SFXN3, BTRC, RNU6-1165P, KCNIP2, LDB1, GBF1, NFKB2, C10orf95, NT5C2, ENSG00000289972, SH3PXD2A-AS1, CFAP43, GSTO2, LINC02661, PDCD4,
TCF7L2, HABP2, CASP7, NHLRC2, DCLRE1A, ENSG00000230165, GFRA1, HSPA12A, EIF3A, RGS10, BAG3, INPP5F, MCMBP, ATE1, ENSG00000226864, NSMCE4A, TACC2, IKZF5, ACADSB, FAM53B, EEF1AKMT2, ENSG00000258539, AL589787.2, BNIP3, ECHS1,
PAOX, MTG1, RIC8A, MIR6743, ENSG00000289568, IFITM1, PKP3, SIGIRR, RNH1, LOC124906938, TMEM80, AP006621.4, RPLP2, POLR2L, CHID1, AP2A2, BRSK2, AC068580.1, ENSG00000250644, SYT8, MIR483, CD81, KCNQ1OT1, SLC67A1, CARS1,
AC108448.3, NUP98, RHOG, AC087280.2, TMEM9B, ENSG00000254860, WEE1, ENSG00000289518, AMPD3, CTR9, DKK3, LINC00958, FAR1, PDE3B, NCR3LG1, SAA1, RNA5SP334, LDHA, TSG101, ENSG00000289499, NAV2, ENSG00000270607, RNA5SP338, LIN7C, BDNF-AS,
KIF18A, DEPDC7, C11orf91, ENSG00000284969, CAPRIN1, LOC101929918, ABTB2, SLC1A2, RAG1, TRAF6, ENSG00000280331, AC068205.2, ACCS, ATG13, HARBI1, PACSIN3, OR5M2P, MED19, TMX2, TMX2-CTNND1, SELENOH, ENSG00000254732, ENSG00000255073, OR10Y1P, PRPF19,
ENSG00000257052, VPS37C, CYB561A3, TMEM138, CPSF7, SDHAF2, ENSG00000256591, TMEM258, FEN1, MIR611, ASRGL1, AP003306.2, AHNAK, ROM1, EML3, POLR2G, TMEM223, MIR6514, NXF1, STX5, STX5-DT, TEX54, SNORD27, PLAAT3, MARK2,
MACROD1, STIP1, ENSG00000289486, LOC114841035, BAD, GPR137, ESRRA, MIR7155, NRXN2, ENSG00000269038, MEN1, CDC42BPG, ATG2A, SNX15, POLA2, ENSG00000285816, AP000944.6, MIR612, ENSG00000278217, TALAM1, SIPA1, AP5B1, AP001107.3, B4GAT1, B4GAT1-DT,
BBS1, ZDHHC24, ACTN3, CCS, CCDC87, RBM14, RBM14-RBM4, RBM4B, SPTBN2, PC, AP003419.2, PPP1CA, AIP, ALDH3B2, UNC93B1, IGHMBP2, MRPL21, MRGPRF-AS1, LINC02747, AP000879.2, PPFIA1, ENSG00000289074, MIR548K, KRTAP5-14P, RNF121,
XNDC1N, XNDC1N-ZNF705EP-ALG1L9P, AP002761.2, ARHGEF17, MRPL48, DNAJB13, RPS3, SNORD15A, KLHL35, GDPD5, SERPINH1, DGAT2, DGAT2-DT, THAP12, LINC02757, AP001189.4, TSKU, TSKU-AS1, CAPN5, PAK1, TENM4-AS1, RAB30, RAB30-DT, PCF11, TMEM126B,
HIKESHI, CTSC, LOC101929174, ENSG00000278953, ENSG00000255515, FUT4, CWC15, KDM4D, DCUN1D5, PDGFD, CASP4, AASDHPPT, KBTBD3, ALKBH8, ELMOD1, SLC35F2, C11orf65, POGLUT3, EXPH5, AP002755.1, RBM7, C11orf71, ENSG00000255663, REXO2, CADM1,
TAGLN, TMPRSS13, MPZL2, ENSG00000280032, KMT2A, AP001267.2, DPAGT1, NECTIN1, TRIM29, TBCEL, SORL1, GRAMD1B, ZNF202, ENSG00000290080, FYRD1, MSANTD2, MSANTD2-AS1, ROBO3, CDON, ENSG00000289936, FLI1, ENSG00000255188, ACAD8, THYN1, IQSEC3,
WNK1, FBXL14, CRACR2A, ENSG00000283138, VAMP1, NCAPD2, MRPL51, COPS7A, AC125494.3, ENSG00000288814, U47924.1, EMG1, PHB2, ENSG00000290146, NECAP1, ENSG00000279865, GABARAPL1, STYK1, SMIM10L1, AC134349.1, GPR19, CDKN1B, APOLD1, DDX47, GPRC5A,
FAM234B, EMP1, STRAP, SOX5, ENSG00000255921, AC022367.1, TM7SF3, C12orf71, AC092747.1, CCDC91, AC022364.1, LINC00941, AC010198.1, ENSG00000256159, KIF21A, ABCD2, SLC38A1, SLC38A4-AS1, LOC124902923, AMIGO2, WNT1, RHEBL1, TUBA1B, TROAP, SPATS2,
PRPF40B, AQP5-AS1, LIMA1, LETMD1, SCN8A, ENSG00000257389, TNS2, IGFBP6, SLC61A1, PFDN5, ENSG00000288663, CALCOCO1, HOXC10, ENSG00000251151, ENSG00000273049, TESPA1, OR10AE3P, TMT1B, BLOC1S1, ENSG00000258311, ERBB3, MYL6B, MYL6, MYL6B-AS1, ANKRD52,
PAN2, TIMELESS, ENSG00000278400, RDH16, LOC390332, NEMP1, COXFA4L2, PIP4K2C, AGAP2, CYP27B1, RXYLT1, RASSF3, TBC1D30, GNS, ENSG00000288591, HMGA2, RPL21P18, LINC02408, PTPRB, CAPS2, OSBPL8, PPP1R12A, PPP1R12A-AS1, TMTC2, AC091214.1,
AC090679.2, TMTC3, CEP290, KITLG, LOC105369885, DUSP6, ENSG00000279939, AC090016.1, BTG1, ENSG00000245904, ENSG00000205056, NUDT4, ENSG00000257252, UBE2N, PLXNC1, AC073655.3, LTA4H, TMPO-AS1, ENSG00000257489, GAS2L3, AC063948.1, WASHC3, ENSG00000257994, TDG, ENSG00000288744,
APPL2, AC078874.1, NUAK1, TMEM263, CRY1, PWP1, SART3, FAM222A, ANKRD13A, ENSG00000280426, OAS1, RASAL1, DDX54, RITA1, DRC10, AC009731.1, TBX3, MED13L, SUDS3, LOC124903031, CCDC60, SIRT4, COQ5, CABP1, P2RX7,
AC069209.1, AC069209.2, RNF34, ORAI1, TMEM120B, RHOF, AC084018.1, BCL7A, LINC02985, RSRC2, SNRNP35, CCDC92, AC068790.6, SCARB1, AACS, TMEM132B, SLC15A4, RIMBP2, RAN, ENSG00000279940, ENSG00000279993, ENSG00000256810, FBRSL1, ENSG00000280311, PXMP2,
POLE, ENSG00000256632, ANKLE2, ZNF605, LOC124903064, ZNF26, ZNF140, ZNF891, ZNF10, ZNF268, GJA3, EEF1AKMT1, SAP18, LOC124900339, SKA3, MRPL57, MIPEPP3, LOC101928764, FGF9, ENSG00000289860, LINC00327, LOC105370295, AL138966.2, RPL21, ENSG00000234772,
ENSG00000275294, GTF3A, MTUS2, ENSG00000289302, FRY, ENSG00000237637, PDS5B, ENSG00000279025, PROSER1, NHLRC3, MTRF1, ZC3H13, CPB2-AS1, ITM2B, FNDC3A, SETDB2, RCBTB1, TRIM13, INTS6-AS1, NEK5, SUGT1, SUGT1-DT, TDRD3, PCDH9, KLF5,
ENSG00000279754, TBC1D4, MBNL2, DOCK9, HMGB3P4, TPP2, EFNB2, COL4A2-AS1, ING1, TUBGCP3, TFDP1, ENSG00000260910, CHAMP1, PIP4P1, ANG, RNASE4, ENSG00000259171, TOX4, RAB2B, TRD-AS1, DAD1, ENSG00000280129, BCL2L2, LOC105370409, PCK2,
PSME1, EMC9, CHMP4A, ENSG00000254692, AL133372.2, AP4S1, STRN3, HEATR5A, HEATR5A-DT, RNU6-8, BAZ1A-AS1, ENSG00000151327, AL133163.2, INSM2, AL121790.2, FBXO33, LOC105370460, RN7SL1, ENSG00000258568, RPL36AL, MGAT2, KLHDC1, ENSG00000289531, VCPKMT, SOS2,
NIN, AL133485.3, TRIM9, TMX1, LINC00640, TXNDC16, GPR137C, PSMC6, STYX, AL163953.1, BMP4, CNIH1, PELI2, AL138995.1, AP5M1, EXOC5, TIMM9, KIAA0586, CDC50B, PRKCH, PRKCH-AS1, ENSG00000258989, RHOJ, MTHFD1, ENSG00000234911,
HSPA2, HSPA2-AS1, PLEKHG3, TMEM229B, AL121820.2, AL133313.1, LOC107984709, ENSG00000289626, ENSG00000270975, ENSG00000258531, ACTN1-DT, ENSG00000280073, LOC646548, ENSG00000259033, TTC9-DT, ENSG00000259115, SIPA1L1, RGS6, DCAF4, ZFYVE1, ENSG00000133961, RIOX1, ACOT2, ACOT6, MIR4505,
COQ6, FAM161B, PGF, ACYP1, ZC2HC1C, FLVCR2, IFT43, IRF2BPL, AC007686.3, ENSG00000205579, SEL1L, AL136501.1, SPATA7, PTPN21, AL162171.1, ZC3H14, EML5, ENSG00000287663, GPR68, AL135818.1, TRIP11, ATXN3, DICER1, DICER1-AS1, AK7,
BCL11B, CYP46A1, SLC25A29, MIR345, AL137779.1, HSP90AA1, WDR20, TNFAIP2, ENSG00000291313, AL049840.4, ATP5MJ, SIVA1, ZBTB42, CDCA4, LOC124903398, ENSG00000279495, TEX22, TEDC1, ENSG00000230157, MIR8071-1, IGHVIII-26-1, IGHV3-32, AC026495.1, NIPA2, TUBGCP5,
GABRB3, ARHGAP11B-DT, ARHGAP11B, KLF13, EMC7, PGBD4, EMC4, SLC12A6, ENSG00000175779, EIF2AK4, BUB1B, ENSG00000137843, SPINT1, SPINT1-AS1, RHOV, ENSG00000274798, DLL4, OIP5-AS1, RPAP1, ZNF106, MAP1A, CTDSPL2, ENSG00000259595, SHF, AC051619.8,
SLC30A4, ENSG00000179362, SEMA6D, LOC124900354, DUT, DUT-AS1, DTWD1, FAM227B, SLC27A2, TMOD3, MYO5C, MYO5A, NEDD4, TCF12, ENSG00000285253, TCF12-DT, AC018904.2, ADAM10, ENSG00000286897, MYO1E, RPS10P22, GOLGA2P11, TPM1, ENSG00000259498, LACTB,
USP3-AS1, PARP16, SLC24A1, INTS14, AC011939.3, ENSG00000259347, MAP2K5, MAP2K5-DT, RNU6-1, KIF23, KIF23-AS1, LINC02205, LARP6, ENSG00000260173, GRAMD2A, NEO1, LOXL1-AS1, LOXL1, PML, STRA6, ENSG00000277718, SEMA7A, ULK3, MPI, COX5A,
RPP25, SCAMP5, SIN3A, ENSG00000260235, CSPG4, NRG4, SCAPER, IDH3A, ENSG00000259562, ENSG00000259642, AC015871.4, RNU6-380P, MEX3B, TM6SF1, AC024270.5, BNC1, SEC11A, PDE8A, ISG20, POLG, POLG-DT, IQGAP1, BLM, CRTC3-AS1, AC124248.2,
LOC105370969, RN7SL363P, FURIN, UNC45A, HDDC3, VPS33B, VPS33B-DT, AC068831.6, ENSG00000284946, ENSG00000289464, NR2F2-AS1, MIR1469, ENSG00000259275, LINC02251, IGF1R, LUNAR1, ENSG00000259341, SPATA41, SELENOS, ENSG00000289271, ENSG00000260803, ENSG00000226942, LUC7L, RAB11FIP3, RAB40C,
RPUSD1, CHTF18, LMF1, ENSG00000280062, CRAMP1, IFT140, MRPS34, SPSB3, NDUFB10, RPS2, ENSG00000255198, ENSG00000255513, SNORA78, NHERF2, NTHL1, TSC2, RAB26, TRAF7, MLST8, CEMP1, MIR3178, KCTD5, PRSS27, AC092117.1, ZG16B,
PAQR4, HCFC1R1, THOC6, NAA60, ENSG00000263212, DNASE1, CREBBP, LOC105371062, TFAP4, GLIS2, UBALD1, NUDT16L1, UBN1, GLYR1, METTL22, CARHSP1, USP7-AS1, GRIN2A, SOCS1, CPPED1, NTAN1, NDE1, MARF1, MIR484, COQ7,
COQ7-DT, GDE1, VPS35L, ENSG00000291073, MIR3680-1, AC005632.6, ENSG00000258186, CDR2, CDR2-DT, PLK1, NSMCE1, NSMCE1-DT, NPIPB8, NPIPB9, NFATC2IP, ENSG00000284685, ENSG00000198106, ENSG00000289029, ENSG00000205534, ENSG00000279583, MIR3680-2, C16orf54, AC009133.3, KIF22, TAOK2,
PPP4C, YPEL3, YPEL3-DT, ZNF48, DCTPP1, ENSG00000288983, FBRS, SRCAP, SRCAP-AS1, CTF1, FBXL19-AS1, ZNF668, AC009088.3, PRSS8, HDIP1, DNAJA2, DNAJA2-DT, LONP2, SIAH1, CNEP1R1, TENT4B, LOC124900375, ENSG00000260031, ADCY7, LINC02168,
RPGRIP1L, FTO, ENSG00000289307, BBS2, NLRC5, CFAP69P1, CX3CL1, POLR2C, CCDC102A, KIFC3, TK2, CKLF, CKLF-CMTM1, CMTM3, DYNC1LI2, DYNC1LI2-DT, CES4A, ENSG00000289415, PHAF1, HSF4, ATP6V0D1, ATP6V0D1-DT, CTCF, LOC100505942, TSNAXIP1,
RANBP10, AC020978.4, RNU4-30P, HAS3, ST3GAL2, CMTR2, LOC102723786, ZNF23, ENSG00000247324, ZNF19, MARVELD3, AC009097.2, LINC01572, AC116667.1, AC009053.2, PDPR2P, RFWD3, FA2H, LDHD, ZFP1, CFDP1, TMEM231, ADAT1, CMC2, CENPN,
ENSG00000286221, ATMIN, TAF1C, ENSG00000261471, USP10, ZDHHC7, KIAA0513, ENSG00000289551, COX4I1, EMC8, FOXF1, ENSG00000289423, MIR6775, ENSG00000260443, ZC3H18, ENSG00000289151, ENSG00000224888, PIEZO1, CDT1, LOC101927793, ENSG00000261226, ZNF778, ZNF778-DT, ANKRD11-AS2, FANCA,
TUBB3, AC092143.2, CENPBD1P, AFG3L1P, DOC2B, RPH3AL, ENSG00000262294, GEMIN4, DBIL5P, GLOD4, MRM3, NXN, ABR, MYO1C, SLC43A2, AC130343.2, DPH1, MIR212, MIR132, SGSM2, MNT, CLUH, AC005696.1, CTNS, SHPK,
ENSG00000262304, P2RX5, P2RX5-TAX1BP3, ZZEF1, CYB5D2, AC091153.4, CHRNE, AC004771.2, NUP88, RPAIN, DERL2, MIS12, LOC122526780, ENSG00000215067, RNASEK, ACADVL, DLG4, ELP5, CTDNEP1, AC003688.2, EIF5A, NLGN2, TMEM256, ENSG00000262481, FGF11,
SHBG, FXR2, CYB5D1, NAA38, ALOX12B, MIR4314, ENSG00000288993, PER1, TMEM107, ENSG00000266824, ENSG00000271002, PFAS, LOC101928266, PMP22, ADORA2B, CENPV, ZNF624, AC098850.2, PLD6, FLCN, ENSG00000264187, SMCR8, TOP3A, EVPLL, FOXO3B,
ZNF286B, TVP23B, PRPSAP2, ENSG00000289213, B9D1, AC124066.1, MAPK7, ALDH3A2, AC015726.2, SPECC1-DT, TMEM11, TMEM11-DT, NATD1, AC068418.1, SPAG5, ENSG00000227543, BLTP2, RPL23A, SNORD42B, NEK8, AC010761.4, FAM222B, MYO18A, CRYBA1, NUFIP2,
TP53I13, ENSG00000290082, AC104564.4, EFCAB5, AC005562.1, ENSG00000248121, ENSG00000290395, EVI2B, EVI2A, ENSG00000278977, UTP6, ENSG00000264300, PSMD11, ENSG00000280245, LOC105371734, AC022916.4, SLFN12, CCL3L3, ACACA, MRPL45, EPOP, ENSG00000279119, PIP4K2B, RPL23, SNORA21,
MIEN1, ZPBP2, ORMDL3, LRRC3C, AC090844.2, MED24, NR1D1, ENSG00000278918, TOP2A, GAST, KLHL11, ACLY, ODAD4, STAT5B, STAT5A, HSD17B1-AS1, MLX, TUBG1, RETREG3, PSME3, PTGES3L-AARSD1, RUNDC1, PTGES3L, TMEM101, RUNDC3A,
SLC25A39, LOC124904009, PLCD3, ACBD4, HEXIM2-AS2, ENSG00000233483, ENSG00000289729, ENSG00000262879, AC068234.3, KPNB1, KPNB1-DT, OSBPL7, SP2, ENSG00000264920, PNPO, ENSG00000234494, PRR15L, COPZ2, MIR152, CBX1, HOXB7, HOXB9, CALCOCO2, ATP5MC1, PHB1,
NGFR, NXPH3, FAM117A, KAT7, AC027801.1, DLX4, PDK2, COL1A1, SPATA20, NME2, NOG, C17orf67, MIR3614, TRIM25, AC015912.3, AC004584.3, DYNLL2, DYNLL2-DT, ENSG00000278863, CLTC, AC091271.1, LOC105371848, ENSG00000213228, RGS9, PRKCA,
ENSG00000264630, BPTF, ENSG00000237854, LOC124904048, ENSG00000291214, GPR142, GPRC5C, AC064805.1, NHERF1, MIR3615, ENSG00000265342, RECQL5, SAP30BP, WBP2, TRIM47, MRPL38, FBF1, LOC105274304, AC005837.4, MFSD11, SRSF2, MGAT5B, SEPTIN9-DT, AC111182.1, LINC01987,
TMC6, TK1, AFMID, USP36, C1QTNF1-AS1, AC100791.2, CCDC40, TBC1D16, ENSG00000290024, CHMP6, OXLD1, AC139530.1, ENSG00000262660, MRPL12, SLC25A10, ARHGDIA, DCXR, DCXR-DT, AC132938.6, FOXK2, FN3K, COLEC12, ENOSF1, SMCHD1, CBX3P2,
MYL12A, AP005329.3, ANKRD12, TWSG1, TWSG1-DT, VAPA, GNAL, CHMP1B, TUBB6, AFG3L2, PSMG2, SPIRE1, SEH1L, RNU6-316P, ROCK1, ESCO1, TTC39C-AS1, ENSG00000279332, AC090206.1, DSG2, RNF125, ENSG00000263917, RNF138, GAREM1, ELP2,
SLC39A6, ENSG00000288917, SLC14A2, EPG5, PSTPIP2, ENSG00000287673, ENSG00000267764, SMAD7, C18orf32, AC100778.3, MIR1539, CXXC1, ME2, RAB27B, ENSG00000267325, ATP8B1-AS1, PHLPP1, AC022726.1, KDSR-DT, VPS4B, SERPINB13, DSEL, DSEL-AS1, TMX3, ENSG00000278971,
CNDP2, AC015819.2, PTGR3, AC021594.2, RBFA, AC090360.1, MIER2, MADCAM1, TPGS1, FGF22, PTBP1, KISS1R, ENSG00000279753, GPX4, SBNO2, MIDN, DAZAP1, PLK5, ADAMTSL5, IZUMO4, MOB3A, THOP1, NCLN, NFIC, ZBTB7A,
UBXN6, AC011498.1, MICOS13, VMAC, CLPP, AC011491.3, GTF2F1, ENSG00000214347, DENND1C, MIR6791, ENSG00000269711, MAP2K7, AC010336.1, TIMM44, AC010336.8, AC022146.2, RAB11B, RAB11B-AS1, ZNF558, MBD3L1, AC008734.2, ZNF121, AC011511.3, ICAM1, PDE4A,
KRI1, TMED1, C19orf38, CARM1, SMARCA4, LDLR, PRKCSH, ODAD3, ZNF627, ZNF441, ZNF20, ZNF442, WDR83OS, ENSG00000269590, GET3, JUNB, RTBDN, DNASE2, AC020934.2, C19orf53, AC008686.1, BRME1, CC2D1A, PODNL1, MISP3,
ENSG00000141858, ASF1B, ENSG00000266913, EPHX3, BRD4, LOC124904643, WIZ, CLEC4OP, ENSG00000289330, NR2F6, BST2, BISPR, MVB12A, AC010319.3, PGLS, PGLS-DT, JAK3, RAB3A, ELL, UBA52, UPF1, SUGP2, ARMC6, ENSG00000280282, SUGP1,
MAU2, ENSG00000259242, ZNF101, ZNF14, CCNE1, CEP89, FAAP24, CEBPG, ZNF302, ENSG00000279329, ENSG00000289845, HAUS5, HAUS5-DT, KMT2B, PROSER3, ZNF146, ZNF565, ZFP14, AC092295.1, ZNF260, ZNF850, ZNF850-DT, ZNF790, ZNF829, ZNF527,
CATSPERG, ACTN4, CAPN12, SARS2, MRPS12, FBXO27, ENSG00000268510, ZFP36, PLEKHG2, TIMM50, EID2B, AC011500.3, ZNF546, PLD3, SERTAD3-AS1, ITPKC, SNRPA, ACTMAP, ENSG00000255730, EXOSC5, BCKDHA, AC243960.3, ENSG00000289298, DEDD2, ENSG00000213904,
CEACAM1, LYPD3, XRCC1, L34079.3, ZNF45, ZNF233, ZNF235, MIR4531, CEACAM16-AS1, ENSG00000288773, CLPTM1, PPP1R37, MARK4, VASP, ENSG00000279407, MYPOP, IGFL4, LOC105372424, AC093503.2, ENSG00000279161, ARHGAP35, SAE1, BICRA, NOP53, AC011466.1,
ODAD1, FUT1, PPP1R15A, NUCB1, RPL13A, RPS11, SCAF1, BCL2L12, IRF3, FUZ, PNKP, GARIN5A, EMC10, SHANK1, LOC122539214, ZNF160, PRPF31, TFPT, MBOAT7, ENSG00000224579, ENSG00000267110, DNAAF3, AC010327.5, AC010327.7, RPL28,
ISOC2, ZNF628, ENSG00000269859, ZNF667-AS1, ZNF667, ZNF470, ZNF470-DT, ZNF460, ZNF460-AS1, ENSG00000268205, ZNF548, ENSG00000269533, ZNF416, ZNF530, ZNF154, ENSG00000268750, ZNF256, ZNF329, ZNF8-ERVK3-1, ZNF8-DT, ZNF8, RPS5, MIR4754, ZNF446, AC012313.7,
AC012313.9, CHMP2A, MZF1, RPL23AP79, FAM110C, SH3YL1, ACP1, AC144450.1, ADI1, LOC124907725, ENSG00000289136, ENSG00000230515, ITGB1BP1, CPSF3, NBAS, LAPTM4A, PUM2, RHOB, ENSG00000290108, ENSG00000235497, EFR3B, RAB10, HADHA, ADGRF3, SLC35F6,
PREB, ZNF513, FOSL2, YPEL5, EHD3, SPAST, YIPF4, HEATR5B, GPATCH11, EIF2AK2, QPCT, ENSG00000285925, RMDN2, SOS1, MTA3, THADA, DYNC2LI1, ENSG00000228481, EPAS1, BCYRN1, MSH2, ENSG00000227799, RPS27A, CLHC1, PRORSD1P,
REL, REL-DT, OTX1, ENSG00000289943, PELI1, VTRNA2-2P, APLF, FBXO48, ARHGAP25, RNU6-1216P, PCYOX1, TIMCC, AC022201.2, VAX2, ENSG00000226186, ZNF638, ENSG00000289615, NOTO, SMYD5, ENSG00000279181, ENSG00000234521, MOGS, AC005041.5, MRPL53, TTC31,
CCDC142, LBX2, LBX2-AS1, PCGF1, LINC01291, POLE4, EVA1A, EVA1A-AS, LOC124906195, GCFC2, AC005034.6, AC106874.1, SUCLG1, ENSG00000289076, SH2D6, AC062037.3, C2orf68, IMMT, AC009309.1, REEP1, EIF2AK3-DT, RPIA, FAHD2A, ADRA2B, AC021188.1,
CNNM3, ENSG00000289135, ACTR1B, ZAP70, TMEM131, AC079447.1, C2orf15, REV1, CREG2, RFX8, MAP4K4, SLC9A2, TGFBRAP1, TSLIG2, ENSG00000272994, UXS1, GCC2-AS1, MALL, MIR4435-2, TTL, POLR1B, CHCHD5, IL1RN, MIR1302-3, ENSG00000287165,
WASH2P, SLC35F5, INSIG2, DBI, C2orf76, GLI2, MAP3K2, LIMS2, WDR33, UGGT1, ENSG00000289982, PLEKHB2, CDRT15P3, RAB3GAP1, R3HDM1, ZRANB3, LCT-AS1, CXCR4, QTMAN-AS1, ZEB2, LINC01920, AC104777.1, CYTIP, AC008277.1, AC008063.2,
IFIH1, BBS5, ENSG00000251569, UBR3, AC007405.2, TLK1, SLC25A12, HAT1, METAP1D, ITGA6, CDCA7, ENSG00000213148, SP3, ENSG00000280414, HOXD8, ENSG00000237298, ITPRID2, ENSG00000260742, NCKAP1, FSIP2, ENSG00000226747, ENSG00000227227, GULP1, NAB1, AC005540.1,
HECW2, ANKRD44, SF3B1, MOB4, SATB2, TYW5, MAIP1, SGO2, BMPR2, ENSG00000289490, ICA1L, CYP20A1, ENSG00000289294, AC080075.1, ADAM23, METTL21A, CCNYL1, AC083900.1, IDH1-AS1, ENSG00000288732, XRCC5, MARCHF4, IGFBP2, TNS1, ARPC2,
AAMP, PNKD, CATIP, CATIP-AS1, ENSG00000288819, AC021016.3, TTLL4, PRKAG3, WNT10A, CFAP65-AS1, CNPPD1, ENSG00000290093, TUBA4A, TUBA4B, AC019211.1, CT75, DOCK10, SCYGR1, NUCLEOLIN, ENSG00000289018, AGAP1, ENSG00000279484, PER2, ENSG00000283635, ASB1,
AC016999.1, HDAC4, HDAC4-AS1, ING5, D2HGDH, AC114730.1, SOX12, NRSN2-AS1, NRSN2, TRIB3, RBCK1, CSNK2A1, SLC52A3, FAM110A, ENSG00000234282, LOC100289473, SIRPA, ADISSP, CENPB, ENSG00000274949, RASSF2, FERMT1, ENSG00000182621, MKKS, SLX4IP,
JAG1, PGAM3P, BTBD3, DSTN, ENSG00000212555, KAT14, PET117, DTD1, AL121761.1, NAA20, CFAP61, CRNKL1, RALGAPA2, AL121759.1, THBD, CST12P, CST4, CST5, APMAP, AL035661.2, PYGB, ABHD12, GINS1, ENSG00000289875, PDRG1,
TM9SF4, AL121583.1, AL133343.1, DNMT3B, BPIFA2, TP53INP2, GGT7, EDEM2, ENSG00000235214, EIF6, GDF5, CEP250, CPNE1, RBM12, ROMO1, NFS1, SCAND1, DLGAP4, RAB5IF, AL034422.1, ACTR5, DHX35, ENSG00000261431, AL023803.3, MAFB,
PLCG1, PLCG1-AS1, CHD6, UBE2C, MMP9, NCOA5, SNORD12, ENSG00000277967, KCNB1, UBE2V1, PELATON, RIPOR3, BCAS4, DPM1, MOCS3, ZNF217, TFAP2C, ZBP1, PMEPA1, NKILA, STX16, STX16-NPEPL1, ENSG00000215440, PRELID3B, SYCP2,
LOC105372703, LSM14B, ENSG00000289236, ADRM1, MRGBP, DIDO1, EEF1A2, PTK6, ARFRP1, ZGPAT, ZBTB46, ENSG00000279610, TPD52L2, ENSG00000290226, LKAAEAR1, IQSEC3P3, MIR548X, MIR155HG, LTN1, ENSG00000236056, ENSG00000156273, CFAP298, CFAP298-TCP10L, SYNJ1, PAXBP1-AS1,
IFNAR2, IFNAR1, ENSG00000289238, SLC5A3, MRPS6, ENSG00000272657, RUNX1-AS1, CBR3, TTC3, PIGP, ENSG00000289927, BRWD1, ENSG00000255568, LINC00112, LINC00479, ZNF295-AS1, ZBTB21, HSF2BP, RRP1B, PDXK, RRP1, UBE2G2, ENSG00000236519, ITGB2-AS1, ADARB1,
AJ239328.1, LOC101928796, AP001476.1, ENSG00000231004, ESS2, ENSG00000260924, ENSG00000289481, UFD1, CDC45, ARVCF, DGCR6L, AC007663.3, THAP7, THAP7-AS1, ENSG00000224086, ENSG00000227755, CABIN1, UPB1, ADORA2A-AS1, CRYBB2P1, LINC01638, NF2, MTFP1, PIK3IP1, ENSG00000228839,
RNA5SP496, PATZ1, DRG1, ENSG00000230866, RTCB, LARGE1, HMGXB4, HMOX1, MYH9-DT, EIF3D, CSF2RB, ENSG00000287236, IL2RB, ENSG00000100101, NOL12, GCAT, PICK1, SUN2, CBX6, LOC101927202, TAB1, RPS19BP1, DESI1, XRCC6, CCDC134,
ENSG00000184068, CENPM, ARFGAP3, TTLL1, MCAT, PARVB, PRR5, PRR5-ARHGAP8, NUP50, NUP50-DT, MIR1249, ATXN10, LOC730668, AL121672.3, TRMU, LINC02925, LINC00898, EPIC1, BRD1, BX539320.1, PIM3, TRABD, TUBGCP6, HDAC10, DENND6B,
NCAPH2, SCO2, CIMAP1B, CRBN, ENSG00000144455, AC026202.2, RAD18, SRGAP3-AS4, MTMR14, AC022382.2, JAGN1, ENSG00000272410, HRH1, RAF1, ENSG00000290072, SNORA7A, LINC00620, CHCHD4, TMEM43, AC087591.1, ENSG00000249786, RFTN1, SATB1, KCNH8, NR1D2,
SLC4A7, EOMES, AZI2, ZCWPW2, ENSG00000283563, ENSG00000288926, STT3B, FBXL2, LOC124909362, EXOG, WDR48, SCN11A, CSRNP1, AC092053.2, RPL14, ZNF621, CTNNB1, HIGD1A, ENSG00000280571, ABHD5, ZNF445, ZNF501, ZDHHC3, LARS2, LIMD1,
LZTFL1, CCR3, ALS2CL, PTH1R, CCDC12, MRPL57P3, SCAP, SMARCC1, MAP4, ZNF589, PLXNB1, ENSG00000164053, AC134772.1, SHISA5, UQCRC1, SLC26A6, NCKIPSD, PRKAR2A, PRKAR2A-AS1, SLC25A20, RNF123, MST1, GMPPB, RBM6, HEMK1,
CISH, RBM15B, PARP3, RRP9, ABHD14A-ACY1, ABHD14A, ALAS1, TWF2-DT, TWF2, WDR82, GLYCTK, NISCH, NT5DC2, GLT8D1, DCP1A, WNT5A, WNT5A-AS1, SPATA12, ARF4, ENSG00000272146, DNASE1L3, PTPRG, CEP15, PTPRG-AS1, SCAANT1,
PRICKLE2, LRIG1, PPP4R2, ROBO1, RNU6-488P, RIOX2, ST3GAL6, ENSG00000239445, TFG, RPL24, ENSG00000244119, LINC01990, NECTIN3, ENSG00000242242, ATP6V1A, NAA50, ZDHHC23, AC128687.2, AC026341.1, ENSG00000288896, B4GALT4, ARHGAP31, COX17, GPR156, LRRC58,
BTNL12P, CD86, ENSG00000275348, PARP14, SLC49A4, LOC124906346, RNA5SP137, ZXDC, CHCHD6, MIR6825, RUVBL1-AS1, GATA2, ENSG00000206417, H1-10, MBD4, IFT122, PLXND1, TMCC1-DT, PIK3R4, NUDT16, NUDT16-DT, ACP3, UBA5, ACAD11, ENSG00000214289,
EPHB1, NME9, RASA2, ATP1B3, ENSG00000279147, GK5, ATR, GYG1, ENSG00000240216, AADACP1, RNU6-901P, MISO1, RNA5SP146, SLC66A1LP, SHOX2, MFSD1, AC080013.5, SPTSSB, MECOM, LRRIQ4, RPL22L1, AC061708.1, PLD1, PIK3CA, PIK3CA-DT,
ZNF639, RPL29P34, USP13, DNAJC19, SOX2-OT, ENSG00000238837, ATP11B, ENSG00000240063, LAMP3, AC131235.3, AP2M1, ABCF3, MIR1224, ENSG00000288576, C3orf70, SENP2, ETV5, DNAJB11, TBCCD1, GPS2P2, RFC4, LPP, MIR28, IL1RAP, CCDC50,
UTS2B, LOC102724877, ENSG00000232874, ENSG00000214145, XXYLT1, PPP1R2, AC069213.1, AC233280.1, TNK2, ENSG00000289747, ENSG00000260261, ENSG00000290762, LINC00885, ENSG00000289219, NAA50P2, PAK2, MELTF, LMLN, ENSG00000226435, ENSG00000291192, ZNF141, ENSG00000251535, AC079140.6, TACC3, TMEM129,
LETM1, NELFA, RNF4, FAM193A, AL121796.1, FAM86EP, ENSG00000253917, NSG1, MSX1, MRFAP1, MRFAP1L1, AC097382.3, ABLIM2, ENSG00000290015, SH3TC1, GPR78, USP17L24, MED28, MED28-DT, LCORL, ENSG00000248515, ADGRA3, SEPSECS, ENSG00000281501, SLC34A2,
SEL1L3, SMIM20, STIM2, STIM2-AS1, LINC02265, ENSG00000289761, AC108050.1, SLC30A9, COMMD8, LOC107986277, ATP10D, ENSG00000286294, TEC, SLAIN2, TMEM165, SRD5A3-AS1, CEP135, EXOC1-AS1, PPAT, HOPX, IGFBP7, AC111197.1, STAP1, UGT2B15, ANKRD17,
CXCL8, MTHFD2L, AC093677.2, AC021180.1, AREG, BTC, RCHY1, THAP6, CDKL2, NUP54, ENSG00000286074, SCARB2, FAM47E, CCDC158, ANXA3, HNRNPD, ENSG00000272677, LIN54, COPS4, GPAT3, ARHGAP24, PPM1K, PPM1K-DT, PYURF, PIGY
